mitochondrial respiratory chain complex I assembly
Drosophila melanogaster, Gene Ontology annotations

The aggregation, arrangement and bonding together of a set of components to form mitochondrial respiratory chain complex I.

Identifier: GO:0032981
Synonyms: mitochondrial complex I assembly; mitochondrial NADH dehydrogenase complex (ubiquinone) assembly
Parent terms: is a NADH dehydrogenase complex assembly; is a mitochondrial respiratory chain complex assembly
Aspect: biological process
Evidence codes: IBA biological aspect of ancestor; IEA electronic annotation; IGI genetic interaction; IMP mutant phenotype; ISS sequence or structural similarity; TAS traceable author statement

Genes annotated directly (12):
- ECSIT (ECSIT): involved in, TAS PMID:34386730
- CG4042 (uncharacterized protein): involved in, ISS
- CG42380 (uncharacterized protein): involved in, IEA; ISS; IBA
- CG13392 (uncharacterized protein): involved in, TAS PMID:34386730; IBA
- 140up (upstream of RpII140): involved in, IGI with CG5569, CG11722 PMID:34386730; IEA
- CG5569 (uncharacterized protein): involved in, IMP PMID:34386730; IEA; IBA
- CG11722 (uncharacterized protein): involved in, IMP PMID:34386730; IEA; IBA
- CG7506 (uncharacterized protein): involved in, TAS PMID:34386730; ISS
- CG4627 (uncharacterized protein): involved in, TAS PMID:34386730; ISS
- Egm (Enigma): involved in, TAS PMID:34386730
- CG34229 (uncharacterized protein): involved in, ISS
- CIA30 (Complex I intermediate-associated protein, 30 kDa): involved in, IMP PMID:23226344; TAS PMID:34386730; IBA

Genes annotated directly: involved in, IBA (6):
CG15653, CG31913, l(2)37Bb, ND-18, Nubpl, sicily

Genes annotated directly: involved in, ISS; IBA (4):
- CG17726 (uncharacterized protein)
- CG3270 (uncharacterized protein)
- CG43346 (uncharacterized protein)
- CG8067 (uncharacterized protein)
